Organism: Homo sapiens
Source: Gene Ontology annotations
Aspect: cellular component
Evidence codes: IEA electronic annotation

Genes annotated directly (1):
- SLC3A2 (solute carrier family 3 member 2): located in, IEA

GO term: apical pole of neuron
Portion of a neuron cell soma closest to the point where the apical dendrite emerges.
Identifier: GO:0044225
Parent terms: is a cell pole; part of neuronal cell body
